fluvoxamine
Homo sapiens, DSigDB

Evidence: ChEMBL activity

Targets (3):
- CYP2C9 (cytochrome P450 family 2 subfamily C member 9)
- CYP2C19 (cytochrome P450 family 2 subfamily C member 19)
- CYP3A4 (cytochrome P450 family 3 subfamily A member 4)
